Gene group: Kelch like (KLHL)
Species: Homo sapiens
Database: HGNC gene groups
Description: Kelch proteins (and Kelch-like proteins) are a widespread group of proteins that contain multiple Kelch motifs. The kelch domain generally occurs as a set of five to seven kelch repeats that form a beta-propeller tertiary structure. Kelch-repeat beta-propellers are generally involved in protein-protein interactions, though the large diversity of domain architectures and limited sequence identity between kelch motifs make characterisation of the kelch superfamily difficult. References: PMID:23676014.
Identifier: HGNC group 617

Members (42):
KLHL33, KLHL28, KLHL3, KLHL31, KLHL6, KLHL22, ENC1, KEAP1, KLHL15, KLHL8, KLHL36, KLHL18, KLHL27, KLHL25, KLHL14, KLHL24, KLHL29, KLHL12, IVNS1ABP, KLHL42, KLHL13, KLHL9, GAN, KLHL7, KLHL41,
KLHL11, KLHL4, KLHL35, KLHL32, KLHL21, KLHL10, KLHL2, KLHL26, KLHL1, KLHL17, KLHL34, KLHL30, KLHL40, KLHL5, KLHL20, KLHL38, KLHL23
